Renal Hypodysplasia/Aplasia 2
Homo sapiens, Rat Genome Database disease ontology annotations

Identifier: DOID:9005509
Synonyms: FGF20-RELATED CONDITION; RHDA2
Parent terms: is a renal agenesis
Evidence codes: IAGP association of genotype and phenotype

Genes annotated directly (1):
- FGF20 (fibroblast growth factor 20): IAGP from ClinVar; IAGP from OMIM; IAGP from ClinVar PMID:25741868; 1 more
